Organism: Mus musculus
Source: Alliance of Genome Resources curated wild-type expression
Aspect: anatomical structure

Genes expressed here (54):
- Ahi1 (Abelson helper integration site 1): (TS28, immunohistochemistry) PMID:18785627
- Cacna2d3 (calcium channel, voltage-dependent, alpha2/delta subunit 3): (TS26, RNA in situ) PMID:39348458
- Cadm1 (cell adhesion molecule 1): (TS26, RNA in situ) PMID:39348458
- Camk4 (calcium/calmodulin-dependent protein kinase IV): (TS26, RNA in situ) PMID:39348458
- Cbln2 (cerebellin 2 precursor protein): (TS28, RNA in situ) PMID:16930405
- Cdkl5 (cyclin dependent kinase like 5): (TS28, RNA in situ) PMID:15917271
- Cntn6 (contactin 6): (TS26, RNA in situ) PMID:39348458
- Dmrtb1 (DMRT-like family B with proline-rich C-terminal, 1): (TS26, RNA in situ) PMID:41630050; (TS28, RNA in situ) PMID:41630050
- Epha3 (Eph receptor A3): (TS26, RNA in situ) PMID:39348458
- Epha4 (Eph receptor A4): (TS27, knock-in reporter) PMID:24036135; (TS25, RNA in situ) PMID:24036135; 1 more
- Epha5 (Eph receptor A5): (TS28, knock-in reporter) PMID:19326470
- Epha7 (Eph receptor A7): (TS27, immunohistochemistry) PMID:10640695
- Fgf15 (fibroblast growth factor 15): (TS26, RNA in situ) PMID:12915315; (TS24, RNA in situ) PMID:12915315; 1 more
- Foxp2 (forkhead box P2): (TS24, RNA in situ) PMID:31872525; (TS26, immunohistochemistry) PMID:28334242
- Fzd10 (frizzled class receptor 10): (TS28, RNA in situ) PMID:19056517; (TS27, RNA in situ) PMID:19056517
- Gad1 (glutamate decarboxylase 1): (TS28, knock-in reporter) PMID:39348458
- Gbx2 (gastrulation brain homeobox 2): (TS24, RNA in situ) PMID:11306624; (TS24, RNA in situ) PMID:31872525; 2 more
- H2-M3 (histocompatibility 2, M region locus 3): (TS27, RNA in situ) PMID:26040564; (TS28, RNA in situ) PMID:26040564
- H2-Q1 (histocompatibility 2, Q region locus 1): (TS28, RNA in situ) PMID:26040564
- H2-T22 (histocompatibility 2, T region locus 22): (TS28, RNA in situ) PMID:26040564
- Htr1a (5-hydroxytryptamine (serotonin) receptor 1A): (TS27, RNA in situ) PMID:16824687; (TS24, RNA in situ) PMID:16824687; 1 more
- Htr1b (5-hydroxytryptamine (serotonin) receptor 1B): (TS22, RNA in situ) PMID:16824687; (TS24, RNA in situ) PMID:16824687; 1 more
- Htr1d (5-hydroxytryptamine (serotonin) receptor 1D): (TS24, RNA in situ) PMID:16824687; (TS27, RNA in situ) PMID:16824687; 1 more
- Inpp4b (inositol polyphosphate-4-phosphatase, type II): (TS26, RNA in situ) PMID:39348458
- Kitl (kit ligand): (TS24, RNA in situ) PMID:31872525
- Lhx9 (LIM homeobox protein 9): (TS24, RNA in situ) PMID:11306624; (TS24, RNA in situ) PMID:31872525
- Lsamp (limbic system-associated membrane protein): (TS28, knock-in reporter) PMID:24633737
- Mecp2 (methyl CpG binding protein 2): (TS28, RNA in situ) PMID:15917271
- Nell2 (NEL-like 2): (TS26, RNA in situ) PMID:30745429; (TS27, RNA in situ) PMID:30745429; 2 more
- Neurog2 (neurogenin 2): (TS24, RNA in situ) PMID:11306624; (TS26, RNA in situ) PMID:22371696
- Ntn4 (netrin 4): (TS28, RNA in situ) PMID:21216843
- Opn4 (opsin 4 (melanopsin)): (TS27, knock-in reporter) PMID:21418557; (TS28, knock-in reporter) PMID:21418557
- Pcdh1 (protocadherin 1): (TS28, RNA in situ) PMID:18729229
- Prkcd (protein kinase C, delta): (TS28, RNA in situ) PMID:1477958
- Rora (RAR-related orphan receptor alpha): (TS27, RNA in situ) PMID:12966220; (TS28, RNA in situ) PMID:12966220; 2 more
- Rorb (RAR-related orphan receptor beta): (TS27, RNA in situ) PMID:12966220; (TS28, RNA in situ) PMID:14966198
- Slc17a6 (solute carrier family 17 (sodium-dependent inorganic phosphate cotransporter), member 6): (TS28, immunohistochemistry) PMID:26174426
- Slc18a2 (solute carrier family 18 (vesicular monoamine), member 2): (TS25, RNA in situ) PMID:11060242
- Slc1a2 (solute carrier family 1 (glial high affinity glutamate transporter), member 2): (TS28, RNA in situ) PMID:8601800
- Slc6a4 (solute carrier family 6 (neurotransmitter transporter, serotonin), member 4): (TS28, immunohistochemistry) PMID:19625505
- Sorcs3 (sortilin-related VPS10 domain containing receptor 3): (TS26, RNA in situ) PMID:24715575; (TS24, RNA in situ) PMID:24715575; 3 more
- Sox5 (SRY (sex determining region Y)-box 5): (TS26, RNA in situ) PMID:39348458
- Srgap1 (SLIT-ROBO Rho GTPase activating protein 1): (TS22, RNA in situ) PMID:19137586; (TS28, RNA in situ) PMID:19137586; 2 more
- Srgap2 (SLIT-ROBO Rho GTPase activating protein 2): (TS27, RNA in situ) PMID:19137586; (TS28, RNA in situ) PMID:19137586; 2 more
- Srgap3 (SLIT-ROBO Rho GTPase activating protein 3): (TS27, RNA in situ) PMID:19137586; (TS28, RNA in situ) PMID:19137586; 1 more
- Stx12 (syntaxin 12): (TS27, immunohistochemistry) PMID:12172780; (TS28, immunohistochemistry) PMID:12172780
- Syt1 (synaptotagmin I): (TS26, RNA in situ) PMID:39348458
- Tenm1 (teneurin transmembrane protein 1): (TS23, RNA in situ) PMID:16919471
- Tenm2 (teneurin transmembrane protein 2): (TS23, RNA in situ) PMID:16919471; (TS27, RNA in situ) PMID:16919471
- Tenm3 (teneurin transmembrane protein 3): (TS23, RNA in situ) PMID:16919471; (TS27, immunohistochemistry) PMID:17803360; 5 more
- Tenm4 (teneurin transmembrane protein 4): (TS23, RNA in situ) PMID:16919471; (TS27, RNA in situ) PMID:16919471
- Tra2b (transformer 2 beta): (TS26, immunohistochemistry) PMID:28334242
- Unc5c (unc-5 netrin receptor C): (TS25, RNA in situ) PMID:21862448; (TS23, RNA in situ) PMID:21862448
- Usp25 (ubiquitin specific peptidase 25): (TS24, RNA in situ) PMID:10644437

Structure: dorsal lateral geniculate nucleus
Identifier: EMAPA:35290
Parent terms: is a brain nucleus; part of lateral geniculate nucleus
